PD183327
Homo sapiens, Probes & Drugs

Targets (4):
- HTR2A (5-hydroxytryptamine receptor 2A): biochemical pActivity 4.46
- HTR2B (5-hydroxytryptamine receptor 2B): biochemical pActivity 4.46
- HTR2C (5-hydroxytryptamine receptor 2C): biochemical pActivity 4.46
- MCHR1 (melanin concentrating hormone receptor 1): cellular pActivity 5.8
